Organism: Homo sapiens
Source: Probes & Drugs

Targets (8):
- AMPC: biochemical pActivity 5.55
- FFP: biochemical pActivity 4.1
- KDM4E (lysine demethylase 4E): biochemical pActivity 4.6
- KMT2A (lysine methyltransferase 2A): biochemical pActivity 6.15
- MAPT (microtubule associated protein tau): biochemical pActivity 5.0
- MEN1 (menin 1): biochemical pActivity 6.15
- RORC (RAR related orphan receptor C): biochemical pActivity 4.58
- UBE2N (ubiquitin conjugating enzyme E2 N): biochemical pActivity 5.06

Compound: PD120648
